torsemide
Homo sapiens, Harmonizome dataset CTD Gene-Chemical Interactions

Link: http://ctdbase.org/detail.go?type=chem&acc=C026116
Set type: chemical
Association: gene-chemical associations by manual literature curation
Measurement: association by literature curation

Genes (8):
REN NPPA AGT TGFB1 NR3C2 CYP2C8 CYP2C9 CYP11B2
